Conus magnificus: curated Gene Ontology annotations
Source: UniProt-GOA
Evidence codes: EXP inferred from experiment

extracellular region (cellular component, GO:0005576)
- P0DM15 (MuO-conotoxin MfVIA): located in, EXP PMID:22609441
